# hsa-miR-30a-5p (part 3 of 3)

Organism: Homo sapiens
Source: DIANA-TarBase v9

Targets supported by HITS-CLIP, PAR-CLIP, qCLASH, continued:
UBE3C MAP3K5 DESI2 HIF1A GXYLT1 SMU1 RAPGEF2 RPA2 ZNF207 HNRNPDL BLTP3B E2F7 EEF1G CCDC71L NR1D2 DHX15 PPP3CB HNRNPA2B1 SLC39A6 LIN7C SKIL ZNF543 PAPOLA NDUFA6 ASPH
PCF11 CLPTM1 NHLRC2 RNF213 BAG4 PROSER1 ZBTB39 KLF6 STRN4 SNX6 CAND1 MINDY2 ELP2 FNIP1 VEZT DCP2 ATP11C CLTC CAPZA1 IRS2 GIGYF1 RAB2A SSH1 ZBTB11 DNAJC10
LRRC58 SNTB2 NUP50 ETF1 WDR11 MPHOSPH8 IGFBP3 UBE2V2 MPRIP YOD1 MARCKS SPPL3 KMT2A SDHC RHOBTB3 ZYX ARFGEF1 FLNA UBE2Z COIL NSUN3 FOSL2 VPS33A AVL9 GPR157
NPLOC4 DDX21 PTBP1 SENP2 ZRANB1 PURB ATP5F1B NUCKS1 MSL2 MDM2 CARS1 SLC7A5 PPM1G VMA21 PSMD2 PANK3 DNM2 SMC3 FN1 RHEBL1 PRKAA2 SDE2 HOXA1 CFL2 RPL8
PSMB1 DYNC1LI2 SCAMP1 ABL1

Targets supported by HITS-CLIP, pSILAC (101):
ACSL3, ACSL4, AP3S1, ARF6, ARPC5, ATP6V1C1, ATP8A2, BCL2L1, BMS1, CAT, CCPG1, CDC20, CIAO2A, CIRBP, CPNE8, CPOX, CTSL, DHX8, DNAJA1, DNAJB1, DNAJC2, DOCK7, DYNC1LI1, EFL1, EIF1,
EIF2B4, ELMOD2, ENSG00000271949, GATAD2B, GATC, GLIPR1, GMFB, GTF2H1, HNRNPM, IFRD2, ITGB4, ITPRIP, KIDINS220, KPNA4, LARP4B, LIG3, LIMCH1, LTN1, MCTS1, MOSPD2, MRPS5, NAPG, NDFIP1, NDUFAF1, NIFK,
NT5E, OGDH, OSBPL8, PAICS, PBRM1, PCNT, PNPO, PPID, PPP1R10, PPP2R5C, PTP4A1, PTPRK, RBMS1, RHOB, RRP15, SAMD9, SCYL1, SDCBP, SEC11A, SEC24B, SEC62, SELENOI, SERPINE2, SLC12A2, SLC33A1,
SLC38A5, SLC4A10, SLC4A7, SMARCA1, STRN, STX7, SUCLA2, TELO2, TIMM9, TMED2, TMEM41B, TMEM59, TMEM87A, TOM1, TPBG, TRRAP, UAP1, UBE2H, UBL3, UFM1, UGDH, UHRF2, UTP6, VAMP1, WDR74,
WNT5A

Targets supported by HITS-CLIP, pSILAC, qCLASH (3):
LSS, AP2S1, YWHAE

Targets supported by HITS-CLIP, qCLASH (133):
- MBD2 (methyl-CpG binding domain protein 2)
- SND1 (staphylococcal nuclease and tudor domain containing 1)
- SPAST (spastin)
- CLPX (caseinolytic mitochondrial matrix peptidase chaperone subunit X)
- DUSP1 (dual specificity phosphatase 1)
- CLMP (CXADR like cell adhesion molecule)
- PHIP (PHIP subunit of CUL4-Ring ligase complex)
- ATAD5 (ATPase family AAA domain containing 5)
- TRIM44 (TRIM family member 44)
- DST (dystonin)
- SLC25A3 (solute carrier family 25 member 3)
- ACTR2 (actin related protein 2)
- WDR77 (WD repeat domain 77)
- APPBP2 (amyloid beta precursor protein binding protein 2)
- AK4 (adenylate kinase 4)
- NIBAN2 (niban apoptosis regulator 2)
- ANKS1B (ankyrin repeat and sterile alpha motif domain containing 1B)
- H2BC4 (H2B clustered histone 4)
- COPA (coat protein complex I subunit alpha)
- KDM5B (lysine demethylase 5B)
- CACNA2D1 (calcium voltage-gated channel auxiliary subunit alpha2delta 1)
- HNRNPUL2 (heterogeneous nuclear ribonucleoprotein U like 2)
- LETM1 (leucine zipper and EF-hand containing transmembrane protein 1)
- GORAB (golgin, RAB6 interacting)
- HEATR5B (HEAT repeat containing 5B)
- ERCC4 (ERCC excision repair 4, endonuclease catalytic subunit)
- YTHDC2 (YTH N6-methyladenosine RNA binding protein C2)
- RPS28 (ribosomal protein S28)
- BLTP3A (bridge-like lipid transfer protein family member 3A)
- IREB2 (iron responsive element binding protein 2)
- GNAI3 (G protein subunit alpha i3)
- STX12 (syntaxin 12)
- VHL (von Hippel-Lindau tumor suppressor)
- NSL1 (NSL1 component of MIS12 kinetochore complex)
- REV3L (REV3 like, DNA directed polymerase zeta catalytic subunit)
- ADAM12 (ADAM metallopeptidase domain 12)
- NRDC (nardilysin convertase)
- SNX27 (sorting nexin 27)
- DMXL1 (Dmx like 1)
- STK4 (serine/threonine kinase 4)
- RNF10 (ring finger protein 10)
- STIP1 (stress induced phosphoprotein 1)
- SUZ12 (SUZ12 polycomb repressive complex 2 subunit)
- YBX1 (Y-box binding protein 1)
- YAP1 (Yes1 associated transcriptional regulator)
- GOLM2 (golgi membrane protein 2)
- RCOR3 (REST corepressor 3)
- COG5 (component of oligomeric golgi complex 5)
- TOX4 (TOX high mobility group box family member 4)
- CDK16 (cyclin dependent kinase 16)
- UTRN (utrophin)
- SEC24C (SEC24 homolog C, COPII component)
- PCCB (propionyl-CoA carboxylase subunit beta)
- UBR3 (ubiquitin protein ligase E3 component n-recognin 3)
- ARL4C (ARF like GTPase 4C)
- MINDY3 (MINDY lysine 48 deubiquitinase 3)
- DDX3Y (DEAD-box helicase 3 Y-linked)
- KIF21A (kinesin family member 21A)
- SAP30BP (SAP30 binding protein)
- SLC35F5 (solute carrier family 35 member F5)
- PPP4R3B (protein phosphatase 4 regulatory subunit 3B)
- MTCL1 (microtubule crosslinking factor 1)
- ISOC1 (isochorismatase domain containing 1)
- NPEPPS (aminopeptidase puromycin sensitive)
- C8orf76 (chromosome 8 open reading frame 76)
- H3-5 (H3.5 histone)
- NBAS (NBAS subunit of NRZ tethering complex)
- CAMLG (calcium modulating ligand)
- RIC8B (RIC8 guanine nucleotide exchange factor B)
- BCL7A (BAF chromatin remodeling complex subunit BCL7A)
- LHX1 (LIM homeobox 1)
- RAB35 (RAB35, member RAS oncogene family)
- IPO8 (importin 8)
- RIMOC1 (RAB7A interacting MON1-CCZ1 complex subunit 1)
- SNAPC1 (small nuclear RNA activating complex polypeptide 1)
- AMOTL2 (angiomotin like 2)
- ANXA5 (annexin A5)
- DOCK1 (dedicator of cytokinesis 1)
- POLR2I (RNA polymerase II subunit I)
- RBM22 (RNA binding motif protein 22)
- EIF3CL (eukaryotic translation initiation factor 3 subunit C like)
- TJP1 (tight junction protein 1)
- PLCG2 (phospholipase C gamma 2)
- EIF4A2 (eukaryotic translation initiation factor 4A2)
- CTC1 (CST telomere replication complex component 1)
- IFT140 (intraflagellar transport 140)
- DHX40 (DEAH-box helicase 40)
- CLCF1 (cardiotrophin like cytokine factor 1)
- OXA1L (OXA1L mitochondrial inner membrane insertase)
- TMEM178B (transmembrane protein 178B)
- ANKHD1 (ankyrin repeat and KH domain containing 1)
- KDM5C (lysine demethylase 5C)
- ZNF480 (zinc finger protein 480)
- UBR2 (ubiquitin protein ligase E3 component n-recognin 2)
- RNF217 (ring finger protein 217)
- PHACTR1 (phosphatase and actin regulator 1)
- RINT1 (RAD50 interactor 1)
- AMIGO2 (adhesion molecule with Ig like domain 2)
- ENSG00000283321
- SET (SET nuclear proto-oncogene)
- ZFP91 (ZFP91 zinc finger protein, atypical E3 ubiquitin ligase)
- SF1 (splicing factor 1)
- CARNMT1 (carnosine N-methyltransferase 1)
- INSIG1 (insulin induced gene 1)
- ZFAND3 (zinc finger AN1-type containing 3)
- BTF3 (basic transcription factor 3)
- VAPB (VAMP associated protein B and C)
- MICAL2 (microtubule associated monooxygenase, calponin and LIM domain containing 2)
- RNF168 (ring finger protein 168)
- VAT1L (vesicle amine transport 1 like)
- CDR2L (cerebellar degeneration related protein 2 like)
- TNKS2 (tankyrase 2)
- PAAF1 (proteasomal ATPase associated factor 1)
- GPR107 (G protein-coupled receptor 107)
- HSP90AA1 (heat shock protein 90 alpha family class A member 1)
- FSTL1 (follistatin like 1)
- HNRNPA3 (heterogeneous nuclear ribonucleoprotein A3)
- TNPO1 (transportin 1)
- GFPT1 (glutamine--fructose-6-phosphate transaminase 1)
- EIF2S3 (eukaryotic translation initiation factor 2 subunit gamma)
- SEMA3E (semaphorin 3E)
- EPHB3 (EPH receptor B3)
- TSC22D2 (TSC22 domain family member 2)
- DNAJC8 (DnaJ heat shock protein family (Hsp40) member C8)
- ZNHIT6 (zinc finger HIT-type containing 6)
- PLK2 (polo like kinase 2)
- EPRS1 (glutamyl-prolyl-tRNA synthetase 1)
- TIPARP (TCDD inducible poly(ADP-ribose) polymerase)
- RABL6 (RAB, member RAS oncogene family like 6)
- XRN1 (5'-3' exoribonuclease 1)
- TOP1 (DNA topoisomerase I)
- DYRK2 (dual specificity tyrosine phosphorylation regulated kinase 2)
- TPP1 (tripeptidyl peptidase 1)

Targets supported by Luciferase Reporter Assay, PAR-CLIP, Western Blot (1):
RUNX2

Targets supported by Luciferase Reporter Assay, PAR-CLIP, Western Blot, qPCR (1):
- PIK3CD (phosphatidylinositol-4,5-bisphosphate 3-kinase catalytic subunit delta)

Targets supported by Microarrays (106):
- CASP3 (caspase 3)
- ZSCAN22 (zinc finger and SCAN domain containing 22)
- KCNJ5-AS1 (KCNJ5 antisense RNA 1)
- S100P (S100 calcium binding protein P)
- STAP2 (signal transducing adaptor family member 2)
- STX5 (syntaxin 5)
- PTX3 (pentraxin 3)
- FRMPD3 (FERM and PDZ domain containing 3)
- ENPP7 (ectonucleotide pyrophosphatase/phosphodiesterase 7)
- LURAP1L (leucine rich adaptor protein 1 like)
- CATSPER3 (cation channel sperm associated 3)
- AVEN (apoptosis and caspase activation inhibitor)
- MX2 (MX dynamin like GTPase 2)
- PHYHIP (phytanoyl-CoA 2-hydroxylase interacting protein)
- NAT14 (N-acetyltransferase 14 (putative))
- QRICH2 (glutamine rich 2)
- CSF3 (colony stimulating factor 3)
- PPM1J (protein phosphatase, Mg2+/Mn2+ dependent 1J)
- ANO9 (anoctamin 9)
- ITIH2 (inter-alpha-trypsin inhibitor heavy chain 2)
- NOBOX (NOBOX oogenesis homeobox)
- KRT84 (keratin 84)
- FAM221A (family with sequence similarity 221 member A)
- DACT2 (dishevelled binding antagonist of beta catenin 2)
- PSCA (prostate stem cell antigen)
- OR51I2 (olfactory receptor family 51 subfamily I member 2)
- PLA2G4D (phospholipase A2 group IVD)
- RAB25 (RAB25, member RAS oncogene family)
- IL11 (interleukin 11)
- NXT2 (nuclear transport factor 2 like export factor 2)
- IL17F (interleukin 17F)
- TBC1D10A (TBC1 domain family member 10A)
- DOK7 (docking protein 7)
- FCHO1 (FCH and mu domain containing endocytic adaptor 1)
- KCNMB3 (potassium calcium-activated channel subfamily M regulatory beta subunit 3)
- ZDHHC11 (zDHHC palmitoyltransferase 11)
- CCN3 (cellular communication network factor 3)
- TSG101 (tumor susceptibility 101)
- HPSE2 (heparanase 2 (inactive))
- BIN2 (bridging integrator 2)
- SP7 (Sp7 transcription factor)
- ABCF3 (ATP binding cassette subfamily F member 3)
- SLC22A15 (solute carrier family 22 member 15)
- ARSF (arylsulfatase F)
- KRT16 (keratin 16)
- ZNF385A (zinc finger protein 385A)
- SUGCT (succinyl-CoA:glutarate-CoA transferase)
- F12 (coagulation factor XII)
- PITX2 (paired like homeodomain 2)
- CALML6 (calmodulin like 6)
- TBPL1 (TATA-box binding protein like 1)
- DGCR6L (DiGeorge syndrome critical region gene 6 like)
- PRAMEF10 (PRAME family member 10)
- OBP2B (odorant binding protein 2B)
- CRACR2B (calcium release activated channel regulator 2B)
- FAM178B (family with sequence similarity 178 member B)
- UCMA (upper zone of growth plate and cartilage matrix associated)
- PINLYP (phospholipase A2 inhibitor and LY6/PLAUR domain containing)
- CNNM1 (cyclin and CBS domain divalent metal cation transport mediator 1)
- LRRC52 (leucine rich repeat containing 52)
- TMIGD3 (transmembrane and immunoglobulin domain containing 3)
- MTSS2 (MTSS I-BAR domain containing 2)
- C1orf105 (chromosome 1 open reading frame 105)
- ZNF425 (zinc finger protein 425)
- CCDC102A (coiled-coil domain containing 102A)
- TIPE1 (TNF alpha induced protein 8 like 1)
- HCRT (hypocretin neuropeptide precursor)
- ZNF579 (zinc finger protein 579)
- ACSF3 (acyl-CoA synthetase family member 3)
- PIP5KL1 (phosphatidylinositol-4-phosphate 5-kinase like 1)
- BNIP3L (BCL2 interacting protein 3 like)
- HOXA5 (homeobox A5)
- ASB12 (ankyrin repeat and SOCS box containing 12)
- C19orf73 (chromosome 19 open reading frame 73)
- SESN2 (sestrin 2)
- FOXD4 (forkhead box D4)
- PGBDF (plakoglobin binding and degradation factor)
- APOBEC2 (apolipoprotein B mRNA editing enzyme catalytic subunit 2)
- PCK2 (phosphoenolpyruvate carboxykinase 2, mitochondrial)
- CRMP1 (collapsin response mediator protein 1)
- CAPG (capping actin protein, gelsolin like)
- SCN5A (sodium voltage-gated channel alpha subunit 5)
- HSPA6 (heat shock protein family A (Hsp70) member 6)
- PTPRU (protein tyrosine phosphatase receptor type U)
- ZNF580 (zinc finger protein 580)
- MAJIN (membrane anchored junction protein)
- MUC3A (mucin 3A, cell surface associated)
- CHAC1 (ChaC glutathione specific gamma-glutamylcyclotransferase 1)
- MIP (major intrinsic protein of lens fiber)
- ITPKC (inositol-trisphosphate 3-kinase C)
- TBC1D29P (TBC1 domain family member 29, pseudogene)
- PPP1R15A (protein phosphatase 1 regulatory subunit 15A)
- HCN3 (hyperpolarization activated cyclic nucleotide gated potassium channel 3)
- TMEM114 (transmembrane protein 114)
- LNP1 (leukemia NUP98 fusion partner 1)
- CRYBG1 (crystallin beta-gamma domain containing 1)
- CLMB (calcimembrin)
- NYNRIN (NYN domain and retroviral integrase containing)
- LILRA4 (leukocyte immunoglobulin like receptor A4)
- STH (saitohin)
- TERB1 (telomere repeat binding bouquet formation protein 1)
- FHOD1 (formin homology 2 domain containing 1)
- IL4I1 (interleukin 4 induced 1)
- FNDC7 (fibronectin type III domain containing 7)
- DPEP3 (dipeptidase 3)
- C9orf50 (chromosome 9 open reading frame 50)

Targets supported by Microarrays, PAR-CLIP (7):
- CXCL1 (C-X-C motif chemokine ligand 1)
- ADISSP (adipose secreted signaling protein)
- TRIB3 (tribbles pseudokinase 3)
- GTF2E2 (general transcription factor IIE subunit 2)
- RRN3 (RNA polymerase I transcription factor RRN3)
- CXCL8 (C-X-C motif chemokine ligand 8)
- LSR (lipolysis stimulated lipoprotein receptor)

Targets supported by Microarrays, PAR-CLIP, pSILAC (1):
- LMNB2 (lamin B2)

Targets supported by Microarrays, pSILAC (5):
- HINT3 (histidine triad nucleotide binding protein 3)
- NHERF2 (NHERF family PDZ scaffold protein 2)
- H1-1 (H1.1 linker histone, cluster member)
- RBM34 (RNA binding motif protein 34)
- MAK16 (MAK16 homolog)

Targets supported by PAR-CLIP (745):
AAK1 ABHD15 ABHD17B AC022137.3 ACADM ACAP1 ACOX1 ACTA1 ACTB ACTG1 ACTR1A ADAM19 ADPRHL1 ADRB2 AFMID AGRN AHNAK AK9 AKAP12 AKT2 ALG10 ALS2 AMD1 AMN1 ANKRD10
ANKRD30B ANP32E ANXA11 AP1S3 ARAF ARHGEF2 ARID5A ASB8 ASNSD1 ATG16L1 ATG5 ATOSA ATP10D ATP13A3 ATP1B1 ATP6V0A2 ATXN1L ATXN3 AZIN1 BACH1 BAG5 BAG6 BAMBI BAP1 BASP1
BAZ2A BBOF1 BBS2 BCAP29 BCL2 BIRC3 BIRC5 BIVM-ERCC5 BLOC1S6 BMPR1A BNC2 BOD1 BRDT BRI3 BRK1 BSG C12orf76 C1orf198 C1orf52 C1QBP C1QL4 C2CD2 C3orf38 C6orf132 C6orf89
CA13 CADM1 CAMK2D CAPN15 CAPZA2 CASP2 CASP8 CBL CCDC14 CCDC43 CCDC82 CCR5 CCT3 CD109 CD200R1 CD226 CDC37 CDC42 CDC42EP4 CDCA7L CEBPB CEBPZOS CEP170B CEP63 CFL1
CGGBP1 CHCHD1 CHID1 CHMP1A CHTF8 CIITA CITED2 CKAP2 CLCN3 CLDN12 CLDND1 CLN8 CLNS1A CLUH CMC2 CNOT4 CNTROB COASY COMMD2 COPZ1 COQ10B COQ4 COX16 COX19 COXFA4
CPAP CREB5 CREBZF CRK CRTC3 CSAD CSF2RB CSNK1A1L CSNK1D CSNK2A2 CSTF1 CTDSP1 CWC27 CXorf38 CYB5B CYB5D1 CYB5R3 DAP3 DAPP1 DBF4B DCPS DCUN1D2 DDB2 DDIAS DDX27
DDX55 DEPDC1 DHCR24 DHX34 DKC1 DNAH3 DNAH5 DNAJC22 DNAJC25 DNAJC9 DOCK8 DOHH DONSON DSN1 DTWD2 DUSP19 DVL2 DVL3 DYM DYNC2I2 DYNLT1 E2F1 EAPP ECHS1 EDARADD
EEF1D EHD1 EIF1AD ELF2 ELP5 ENO1 ENSG00000260272 EP400 EPG5 EPHA2 EPS15L1 ETFBKMT EXPH5 EYA1 FADS1 FAM133A FAM219B FAM222A FAM76B FAM81A FAP FARP2 FAS FBXL3 FERRY3
FGD6 FGF18 FHIP2A FLAD1 FLOT2 FLVCR2 FOSL1 FOXB1 FOXRED1 FURIN FYTTD1 GANC GATM GCFC2 GCLC GCSAM GINS3 GIT1 GM2A GNA11 GNPDA1 GOLGA8B GON4L GPAM GPATCH3
GRB2 GRB7 GREM1 GRIK5 GRK6 GSE1 GSTM4 GTF2E1 GTF2H3 H2AC12 H3-3B HAPSTR1 HBS1L HDAC4 HEATR1 HECA HERPUD2 HIRA HLA-DQA1 HMBS HMGB3 HMGCR HNRNPF HNRNPU HOXA10
HOXA3 HOXC13 HOXC6 HSPA5 HSPA8 HSPD1 HTATIP2 HYCC1 HYOU1 IDH3A IFITM1 IFNGR2 IGF2BP2 IGF2BP3 ING5 INHBA IPPK IQSEC2 IRF4 ISCU IST1 ITGA3 ITGB1 ITPA ITPRID2
ITPRIPL1 IZUMO1R JCAD JMJD1C JPT1 JRKL KANK2 KCNQ3 KCTD1 KDELR2 KDM6B KIF12 KIF18B KIFC1 KLHL23 KLHL28 KLHL36 KMT2E KREMEN1 KTI12 KYAT1 KYNU L3MBTL3 LAMA1 LANCL1
LAT2 LDB1 LEMD2 LETMD1 LGALS3BP LIF LIMK2 LIN28B LINS1 LLPH LRRC37B LRRC41 LRRC57 LSMEM1 LYRM4 MAD2L1 MAGEB2 MAGT1 MANF MAP3K11 MAP3K13 MAPKAPK2 MAPRE3 MCAM MCCC2
MCF2L MECP2 MED1 MED25 MED30 MED6 MESD METTL21A METTL22 METTL23 MEX3A MEX3C MFAP3 MFN2 MGARP MGAT1 MGAT3 MIB1 MIEF1 MINK1 MKKS MKRN2 MKRN3 MLH3 MOB1B
MOB2 MON1B MOSMO MOSPD1 MPHOSPH6 MPZ MPZL3 MRM2 MRPL10 MRPL18 MRPL19 MRPL37 MRPL48 MRPS12 MRPS21 MRPS31 MRPS33 MRPS35 MSMO1 MTFR2 MTMR2 MTR MTRNR2L10 MTRNR2L6 MUC17
MUC5B MVK MYDGF MYO1E MYOF NAALADL2 NAB2 NAE1 NAPEPLD NARS2 NCK1 NCK2 NDUFA12 NDUFS2 NDUFS3 NDUFV1 NECTIN1 NFE2L1 NFIC NFKBIE NGRN NHLH2 NIPAL1 NIPSNAP3B NKIRAS2
NME6 NMNAT2 NOC3L NOL7 NOPCHAP1 NPC2 NPRL2 NQO2 NR4A2 NRG4 NSMF NUAK2 NUP54 NXPE3 ODF2 OPA3 OPTN ORC6 OSTC P2RY2 P4HB PACRGL PACS2 PAN2 PARP11
PARP6 PARVB PAXIP1 PCBP1 PCDH10 PCLAF PCM1 PCNA PCOLCE PDE4A PDE4DIP PDE6D PDIK1L PDP1 PDP2 PEDS1 PEDS1-UBE2V1 PELO PEX26 PFN2 PGAM5 PGM3 PHACTR2 PHF10 PHF12
PHF5A PIP5K1A PLCD3 PLCL2 PLCXD2 PLPP3 PMAIP1 PNKD POLA1 POLB POLDIP2 POLE3 POLR1D POLR1E POLR2J POLR2J3 POM121 PPARGC1A PPIA PPIF PPIL1 PPP1R15B PPP1R1C PPP1R8 PPP2R1B
PPRC1 PPT1 PRDX5 PRKCH PRMT5 PRMT7 PROM2 PRSS56 PSMA2 PSMA7 PSMB5 PSMC5 PSMD4 PSME3 PTPN9 PVR R3HDM4 RAB11A RAB38 RABGEF1 RAD18 RANBP17 RBL2 RBM19 RBM45
RBPJ RCE1 RCSD1 RDH11 RDX RFC3 RFC4 RGPD1 RGPD3 RGPD4 RGPD6 RHBDF2 RIDA RMI2 RNASEH1 RNASEL RNF111 RNF141 RNF149 RNF26 RPL18 RPL27A RPL5 RPS11 RPS12
RSU1 RTN4 RTN4R RUNX1 RUNX3 RWDD1 S1PR1 SAMD10 SARAF SBF1 SCARB1 SCRIB SEC61A1 SEC61A2 SELENOH SEMA3A SEMA3D SEMA6B SENP6 SERTAD2 SGK3 SH3PXD2B SHLD3 SIGMAR1 SIN3A
SIRT3 SIVA1 SLC11A2 SLC16A1 SLC20A1 SLC25A32 SLC25A44 SLC2A14 SLC35F2 SLC37A3 SLC39A1 SLC39A10 SLC39A14 SLC43A3 SLC44A4 SLC6A16 SLC6A9 SLC7A1 SLCO4C1 SLFN11 SMAD3 SMAP2 SMDT1 SMIM15 SNAP23
SNRK SNRNP200 SNRPA SNRPD2 SNRPD3 SNUPN SNX25 SNX9 SOD2 SPINT1 SRCAP SRSF4 SSR1 SSTR1 ST7L STAG2 STAMBP STARD4 STAT2 STBD1 STK26 STMP1 STRIP1 STS SUCLG2
SUPT4H1 SYNE3 SZRD1 TAB2 TAF9 TAGAP TAX1BP1 TBC1D20 TBC1D24 TBCE TBX3 TCAF1 TCF19 TCF20 TCFL5 TFCP2 THAP5 THAP6 TJAP1 TLE5 TLK1 TLR1 TM7SF3 TMBIM6 TMEM123
TMEM161A TMEM201 TMEM203 TMEM230 TMEM242 TMEM41A TMEM70 TMEM9 TMF1 TNFRSF10D TNFRSF1A TNRC6A TOR1A TOX TPD52 TPGS2 TPRKB TPX2 TRAF7 TRAPPC6B TRIM25 TRIM35 TRIM4 TRIM59 TRIP10
TRIP13 TRIQK TRMT10A TSC22D3 TSC22D4 TSEN15 TSEN54 TSLIG3B TSPAN3 TYROBP UBB UBE2D2 UBE2E3 UBTF UBXN2B UCHL5 UCK1 UCK2 ULK4 UNC119 UNC93B1 UNK USH1G USP30 UST
UTP23 UTP4 VAMP2 VASH1 VBP1 VCL VOPP1 VPS18 VPS4A VTA1 VTI1B WARS2 WBP1 WDHD1 WDR27 WDR37 WDR45B WHAMM WIPF2 WNT7B XBP1 YAE1 YKT6 YTHDF1 ZBED5
ZBTB25 ZBTB37 ZBTB5 ZCCHC7 ZDHHC18 ZDHHC9 ZFAND1 ZFP36L1 ZNF134 ZNF208 ZNF217 ZNF22 ZNF256 ZNF316 ZNF318 ZNF37A ZNF395 ZNF43 ZNF513 ZNF518A ZNF548 ZNF551 ZNF559 ZNF562 ZNF568
ZNF587B ZNF614 ZNF678 ZNF684 ZNF718 ZNF724 ZNF726 ZNF765 ZNF768 ZNF792 ZNF800 ZNF829 ZNF830 ZNF850 ZNF91 ZSCAN12 ZSCAN25 ZSCAN9 ZSWIM5 ZWINT

Targets supported by PAR-CLIP, Western Blot (1):
AKT1

Targets supported by PAR-CLIP, pSILAC (32):
- ABCB10 (ATP binding cassette subfamily B member 10)
- AK2 (adenylate kinase 2)
- CBFB (core-binding factor subunit beta)
- CDCP1 (CUB domain containing protein 1)
- CSNK1G3 (casein kinase 1 gamma 3)
- DHX33 (DEAH-box helicase 33)
- DNAJB4 (DnaJ heat shock protein family (Hsp40) member B4)
- FXR1 (FMR1 autosomal homolog 1)
- GPRC5A (G protein-coupled receptor class C group 5 member A)
- IKBIP (IKBKB interacting protein)
- JUN (Jun proto-oncogene, AP-1 transcription factor subunit)
- LRRC8C (leucine rich repeat containing 8 VRAC subunit C)
- LRRFIP1 (LRR binding FLII interacting protein 1)
- LSM1 (LSM1 homolog, mRNA degradation associated)
- LSM12 (LSM12 homolog)
- MLLT11 (MLLT11 transcription factor 7 cofactor)
- NDEL1 (nudE neurodevelopment protein 1 like 1)
- NOP14 (NOP14 nucleolar protein)
- NXT1 (nuclear transport factor 2 like export factor 1)
- PAFAH1B2 (platelet activating factor acetylhydrolase 1b catalytic subunit 2)
- PPP3R1 (protein phosphatase 3 regulatory subunit B, alpha)
- PYCR2 (pyrroline-5-carboxylate reductase 2)
- RAB14 (RAB14, member RAS oncogene family)
- RARS2 (arginyl-tRNA synthetase 2, mitochondrial)
- RPRD1B (regulation of nuclear pre-mRNA domain containing 1B)
- RRM2 (ribonucleotide reductase regulatory subunit M2)
- TMEM192 (transmembrane protein 192)
- USP5 (ubiquitin specific peptidase 5)
- VPS35L (VPS35 endosomal protein sorting factor like)
- WDR12 (WD repeat domain 12)
- WDR82 (WD repeat domain 82)
- YRDC (yrdC N6-threonylcarbamoyltransferase domain containing)

Targets supported by PAR-CLIP, qCLASH (13):
- MT-ND5 (mitochondrially encoded NADH dehydrogenase 5)
- MKNK2 (MAPK interacting serine/threonine kinase 2)
- CCNL1 (cyclin L1)
- PGAM1 (phosphoglycerate mutase 1)
- EIF4G1 (eukaryotic translation initiation factor 4 gamma 1)
- SELENOS (selenoprotein S)
- SS18 (SS18 subunit of BAF chromatin remodeling complex)
- CBX6 (chromobox 6)
- RGPD5 (RANBP2 like and GRIP domain containing 5)
- MAU2 (MAU2 sister chromatid cohesion factor)
- IER3 (immediate early response 3)
- ANP32B (acidic nuclear phosphoprotein 32 family member B)
- DAZAP2 (DAZ associated protein 2)

Targets supported by Western Blot (1):
- MTOR (mechanistic target of rapamycin kinase)

Targets supported by pSILAC (118):
ADPGK, ANPEP, ANXA1, ARG1, ATOX1, ATP6V1E2, C1D, CAST, CAVIN3, CDC123, CEP72, CNDP2, CNPY4, CPSF1, CPSF4, CSNK1G2, DARS2, DDX10, DDX50, DERL1, DNAJA4, DOCK6, ENSG00000111780, ENSG00000198211, ENSG00000273398,
ESRRA, FAHD1, FDX1, FRG1, FSCN1, FXR2, GABARAPL2, GGCT, GLRX, GLRX3, GNG2, GNG5, GRPEL2, GTF2H2, GTF2H2C, HNRNPA1L2, IFRD1, INTS11, JUP, KRT6B, KRT77, MAN2B1, MAP2K3, ME3, MEAK7,
MGST2, MLH1, MPDU1, MPP2, MRE11, NDE1, NDUFV3, NFS1, NFU1, NIP7, NOL8, NPR3, NT5C1B, NUCB1, NUCLEOLIN, OGFOD1, P4HA2, PAIP1, PAK1IP1, PDLIM7, PES1, PEX11B, PHB2, PHLDA2, PLA2G4A,
PPA1, PPOX, PRIM1, PTMS, PTRH1, RAB27B, RAB34, RBFOX1, RBMS3, RDH14, REXO4, RFT1, RHOF, RND3, RPP14, RPP40, RRP36, SARS1, SCAF1, SEC11C, SERPINB5, SLC12A4, SMN2, STMN1, STUB1,
TBC1D4, TGFBI, THEM4, TIMM10, TIMM8A, TM9SF1, TMED1, TMED3, TNFAIP2, TUBB3, TWF2, URM1, USE1, UTP15, VWA8, YBX3, ZFPL1, ZNF638

Targets supported by pSILAC, qCLASH (5):
- SMN1 (survival of motor neuron 1, telomeric)
- UTP11 (UTP11 small subunit processome component)
- BAX (BCL2 associated X, apoptosis regulator)
- POLR2C (RNA polymerase II subunit C)
- TGM2 (transglutaminase 2)

Targets supported by qCLASH (89):
ABCC4, ACIN1, ADAMTSL1, AHNAK2, AOC2, ARFGAP3, ATP5MC3, CAD, CALM3, CCDC22, CENPB, CHD3, CHORDC1, CKS2, CLDN1, DCAF15, EIF4EBP1, EIF5A, ENSG00000267022, ENSG00000268400, ERGIC3, ERI3, FBXO7, FPGT-TNNI3K, FTL,
GPX8, H1-3, H2BC8, H4C3, HDAC1, HELZ2, HIC1, HMGB2, HMGN2, HNRNPLL, HSF2, HSP90AB1, IGFN1, INPPL1, JMJD4, KHSRP, KL, LIMD2, LSM4, MAP10, METTL2A, MRPL3, MT-CO3, MT-ND2, MT-ND4,
NACA2, NCAPD2, NDUFB5, NIPAL2, NLRP13, PABPN1, PCID2, PGAM4, PMPCB, PRPF6, PTCH2, QARS1, RARS1, RBBP4, RBM33, RNF40, RPL13A, RPL19, RPL23, RPL37A, RPLP0, RPS18, RPS24, RPS27, RPS3,
RPS6KB2, SMS, SUMO2, TATDN1, TBC1D9B, TERF1, TLNRD1, TMEM256-PLSCR3, TMEM43, TRMT112, TUBA1B, TUBB4B, TXNIP, WDR41
